Organism: Mus musculus
Source: Gene Ontology annotations
Aspect: molecular function
Evidence codes: IBA biological aspect of ancestor; IEA electronic annotation; IPI physical interaction; ISO sequence orthology

Genes annotated directly (10):
- Akap11 (A kinase anchor protein 11): enables, ISO
- Gsk3a (glycogen synthase kinase 3 alpha): enables, ISO; IEA
- Pja2 (praja ring finger ubiquitin ligase 2): enables, ISO
- Pkia (protein kinase inhibitor, alpha): enables, IPI with Prkaca PMID:1862342; IEA; ISO
- Prkar1a (protein kinase, cAMP dependent regulatory, type I, alpha): enables, IPI with Prkaca (has input Prkaca) PMID:30026308; IBA; IEA; ISO
- Prkar1b (protein kinase, cAMP dependent regulatory, type I beta): enables, IBA; IEA; ISO
- Prkar2a (protein kinase, cAMP dependent regulatory, type II alpha): enables, IBA; ISO
- Prkar2b (protein kinase, cAMP dependent regulatory, type II beta): enables, IBA; IEA; ISO
- Rab13 (RAB13, member RAS oncogene family): enables, ISO
- Smo (smoothened, frizzled class receptor): enables, IPI with Prkaca PMID:33886552

Genes annotated directly: enables, IEA; ISO (6):
- Kcnq1 (potassium voltage-gated channel, subfamily Q, member 1)
- Ryr2 (ryanodine receptor 2, cardiac)
- Ezr (ezrin)
- Sox9 (SRY (sex determining region Y)-box 9)
- Gsk3b (glycogen synthase kinase 3 beta)
- Csk (c-src tyrosine kinase)

GO term: protein kinase A catalytic subunit binding
Binding to one or both of the catalytic subunits of protein kinase A.
Identifier: GO:0034236
Synonyms: PKA catalytic subunit binding
Parent terms: is a protein kinase binding; is a protein kinase A binding
